# negative regulation of protein ubiquitination

Organism: Homo sapiens
Source: miEAA, miRPathDB GO Biological process mature

microRNAs (6):
hsa-miR-16-5p, hsa-miR-185-3p, hsa-miR-21-5p, hsa-miR-422a, hsa-miR-425-3p, hsa-miR-497-5p
